# induction of host response: increased

Organism: Candida albicans SC5314
Source: Candida Genome Database phenotype annotations

The induction of host immune cell differentiation, cytokine secretion, cytokine transcriptional regulation or other related host responses to infection by or contact with a microbe.

Genes whose perturbation gives this phenotype (9):
- BST1: null, homozygous diploid, classical genetics PMID:27708385
- CAALFM_C703560WA (uncharacterized protein): null, homozygous diploid, classical genetics, increased production of IL-1beta by infected host PMID:24610660
- CMI1: null, homozygous diploid, classical genetics, mutant triggers an exaggerated IFN-I response PMID:39084229; reduction of function, homozygous diploid, classical genetics, mutant triggers an exaggerated IFN-I response PMID:39084229
- ENG1 (endo-1,3(4)-beta-glucanase): null, homozygous diploid, classical genetics, increased release of TNF-alpha from murine macrophages PMID:41891702
- FGR41 (Fgr41p): null, homozygous diploid, classical genetics, elicits ~4 times more TNF-alpha from murine macrophages PMID:41891702
- PMR1 (Ca(2+)/Mn(2+)-transporting P-type ATPase): null, homozygous diploid, classical genetics, 6-8 week old female BALB/c mice, increased levels of G-CSF, IL-6, and MIP-2 in the kidneys at 12 hrs post-infection PMID:21059878
- PMT2 (dolichyl-phosphate-mannose-protein mannosyltransferase): null, heterozygous diploid, classical genetics, murine peritoneal macrophages, mutant cells induce a greater amount of IL-12p70 PMID:17885949
- PMT5 (putative dolichyl-phosphate-mannose--protein mannosyltransferase): null, homozygous diploid, classical genetics, thioglycollate induced murine peritoneal macrophages, significantly higher IL-10 levels induced by mutant PMID:17885949; null, heterozygous diploid, classical genetics, murine macrophages, prolonged activation of MyD88 PMID:17885949
- SOD5 (Sod5p): null, homozygous diploid, classical genetics, increased host ROS production in infected bone marrow-derived macrophages PMID:19019164
